PMC2676892__F3
Homo sapiens, Harmonizome dataset PFOCR Pathway Figure Associations 2024

Chronic Lymphocytic Leukemia and B and T Cells Differ in Their Response to Cyclic Nucleotide Phosphodiesterase Inhibitors (Pathway Figure Optical Character Recognition, )

Study: PMC2676892
Link: https://pfocr.wikipathways.org/figures/PMC2676892__F3.html
Set type: pathway
Association: protein-pathway associations extracted from figures in published literature
Measurement: association by literature curation

Genes (10):
- AREG (amphiregulin)
- CREM (cAMP responsive element modulator)
- DUSP1 (dual specificity phosphatase 1)
- FOSL2 (FOS like 2, AP-1 transcription factor subunit)
- HMGCR (3-hydroxy-3-methylglutaryl-CoA reductase)
- NR4A2 (nuclear receptor subfamily 4 group A member 2)
- NR4A3 (nuclear receptor subfamily 4 group A member 3)
- PDE4A (phosphodiesterase 4A)
- SLC2A3 (solute carrier family 2 member 3)
- SOCS3 (suppressor of cytokine signaling 3)
